retinitis pigmentosa 55
Mus musculus, Alliance of Genome Resources disease annotations

A retinitis pigmentosa that has material basis in mutation in the ARL6 gene on chromosome 3q11.2.

Identifier: DOID:0110370
Synonyms: RP55
Parent terms: is a retinitis pigmentosa
Evidence codes: IEA electronic annotation

Associated genes (1):
- Arl6 (ADP-ribosylation factor-like 6): implicated via orthology, IEA based on ARL6 (Hsa)
